descending colon cancer
Rattus norvegicus, Rat Genome Database disease ontology annotations

Identifier: DOID:12190
Synonyms: Ca descending colon; malignant neoplasm of left colon; malignant tumor of descending colon
Parent terms: is a colon cancer
Evidence codes: ISO sequence orthology

Genes annotated directly (1):
- Kdm5c (lysine demethylase 5C): onset, ISO PMID:30018131
